Organism: Canis lupus familiaris
Source: Gene Ontology annotations
Aspect: biological process
Evidence codes: IEA electronic annotation

Genes annotated directly (2):
- OGDH (oxoglutarate dehydrogenase): involved in, IEA
- CNTNAP2 (contactin associated protein 2): involved in, IEA

Further genes annotated to more specific terms (3):
- FOXP2 (forkhead box P2)
- INHBA (inhibin subunit beta A)
- SHANK3 (SH3 and multiple ankyrin repeat domains 3)

GO term: striatum development
The progression of the striatum over time from its initial formation until its mature state. The striatum is a region of the forebrain consisting of the caudate nucleus, putamen and fundus striati.
Identifier: GO:0021756
Synonyms: neostriatum development; striate nucleus development
Parent terms: is a animal gross anatomical part developmental process; part of subpallium development
Child terms with annotated genes: caudate nucleus development (1); putamen development (1); striatal medium spiny neuron differentiation (2)
